# response to estrogen

Organism: Homo sapiens
Source: Harmonizome dataset GO Biological Process Annotations 2025
Set type: biological process
Association: gene-biological process associations from curated gene annotations
Measurement: association by literature curation

Any process that results in a change in state or activity of a cell or an organism (in terms of movement, secretion, enzyme production, gene expression, etc.) as a result of stimulus by an estrogen, C18 steroid hormones that can stimulate the development of female sexual characteristics. (Gene Ontology, GO_0043627)

Genes (33):
ESR1, GHRL, SLC34A2, EP300, ZNF366, CRHBP, GHRHR, SFRP1, CITED2, SFR1, TRIM25, CD24, CITED1, CITED4, RARA, OCSTAMP, ARID5A, KMT2D, WBP2, AREG, BCAS3, RBBP5, CLDN18, PELP1, CYP27B1,
KRT19, TRIM24, SERPINB9, CAV1, ASH2L, GSTM3, GATA3, NCOA4

Link: http://amigo.geneontology.org/amigo/term/GO:0043627
